# cellular response to osmotic stress

Organism: Homo sapiens
Source: Gene Ontology annotations
Aspect: biological process
Evidence codes: IDA direct assay; IEA electronic annotation; IMP mutant phenotype; ISS sequence or structural similarity; NAS non-traceable author statement

Any process that results in a change in state or activity of a cell (in terms of movement, secretion, enzyme production, gene expression, etc.) as a result of a stimulus indicating an increase or decrease in the concentration of solutes outside the organism or cell.

Genes annotated directly (12):
- DDX3X (DEAD-box helicase 3 X-linked): involved in, IDA PMID:21883093
- LRRC8C (leucine rich repeat containing 8 VRAC subunit C): involved in, IEA
- LRRC8D (leucine rich repeat containing 8 VRAC subunit D): involved in, IMP PMID:28193731
- LRRC8E (leucine rich repeat containing 8 VRAC subunit E): involved in, IMP PMID:28193731
- MLST8 (MTOR associated protein MLST8): involved in, NAS PMID:17041623
- MTOR (mechanistic target of rapamycin kinase): involved in, NAS PMID:17041623
- NLK (nemo like kinase): involved in, IDA PMID:26588989
- PKD2 (polycystin 2, transient receptor potential cation channel): involved in, IDA (occurs in syncytiotrophoblast cell) PMID:16025301
- RELB (RELB proto-oncogene, NF-kB subunit): involved in, IEA
- RPTOR (regulatory associated protein of MTOR complex 1): involved in, NAS PMID:17041623
- SERPINB6 (serpin family B member 6): involved in, IMP PMID:20451170
- TRPV4 (transient receptor potential cation channel subfamily V member 4): involved in, ISS; IEA

Shown not to apply (1):
- ZFAND1 (zinc finger AN1-type containing 1): involved in, IMP PMID:29804830

Complexes and other annotated entities (1):
- mTORC1 complex: involved in, NAS PMID:17041623

Further genes annotated to more specific terms (35):
AKR1B1, AQP1, AQP5, ARHGEF2, ATP1A1, CAB39, CAPN3, CASP1, CASP3, CLCN2, EPO, ERRFI1, FBP1, FXYD2, MYLK, NFAT5, NINJ1, NLRP3, OXSR1, PTGS2, PYCARD, RCSD1, SCN2A, SCN7A, SLC12A6,
SLC2A1, SLC4A11, STK39, TRPV3, TSPO, WNK1, WNK3, XRCC6, YBX3, ZFP36L1

Identifier: GO:0071470
Synonyms: cellular osmotic response; cellular osmotic stress response
Parent terms: is a response to osmotic stress; is a cellular response to chemical stress; is a cellular response to abiotic stimulus
Child terms with annotated genes: osmosensory signaling pathway (9); intrinsic apoptotic signaling pathway in response to osmotic stress (2); cellular response to non-ionic osmotic stress (1); cellular response to salt stress (9); cellular hyperosmotic response (17); cellular hypotonic response (11)
